Organism: Homo sapiens
Source: miEAA, miRBase Cluster precursor

microRNAs (2):
hsa-mir-3128 hsa-mir-4444-1

microRNA set: chr2 177212726 177256010
